nuclear membrane
Homo sapiens, Harmonizome dataset GO Cellular Component Annotations 2023

Either of the lipid bilayers that surround the nucleus and form the nuclear envelope; excludes the intermembrane space. (Gene Ontology, GO_0031965)

Link: http://amigo.geneontology.org/amigo/term/GO:0031965
Set type: cellular component
Association: gene-cellular component associations from curated gene annotations
Measurement: association by literature curation

Genes (228):
TPR, SPIN1, RNF123, DPY19L2P2, TOR1AIP1, DNAJB2, JPT1, UGT2B28, LMNA, SENP1, IFI27, LEMD2, SLC16A3, NLRP10, DPY19L1, SUN1, SUMO1, TM7SF2, CNEP1R1, TMEM38A, GTF3C3, LTC4S, CEP131, SH3BGRL2, AAAS,
DPY19L2, TEPSIN, PHF8, CBX3, TMEM97, HACD3, DHX37, NUP153, NUP205, TMEM38B, MRPS14, ATP5MF, NUP62, EPHA3, DMPK, SLC75A1, AHCTF1, UTP18, SUN2, TMEM120B, POM121, CENPV, DPY19L3, LYPLA1, SYNE4,
TENT4A, AQP1, HOXA7, GLE1, CPNE1, ATP11B, TNKS, POMZP3, DPY19L4, HPN, TRAPPC2B, UNC50, CENPF, NRM, BRAP, RNF6, TMC8, FAM209B, NUP107, TMC6, EPC1, ARL6IP6, GRK5, NRXN1, GCHFR,
PSEN1, KLHDC2, CDH5, CCND2, MX1, SIRT1, MINDY3, GCH1, ALOX5, ANXA4, THAP7, LMNB2, KLK6, ANKRD17, NUP93, NUP35, KASH5, LBR, OSBPL6, SURF4, LEMD3, GLB1, MPL, FAM209A, MCM3AP,
GARS1, MRGPRF, DUSP2, DNAJC2, ZBTB1, WDR3, ZC3HC1, AKIRIN1, GHRHR, RB1CC1, NSMF, GATA6, ITGB4, ALOX5AP, KPNB1, CASC3, TAF3, NDC1, FZR1, MRPS23, TMEM147, NUTF2, CREB3L4, ZNF383, IPO5,
PHF20, TERB1, INPP4A, TERB2, TXLNG, SPAST, NUP50, NUP133, TRIM27, MYORG, TBC1D20, SYNE2, KPNA2, PRICKLE1, SMPD4, ENO1, SDCBP, DISP3, DHCR7, MRPL36, MAJIN, TOR1A, NUP98, TMEM168, PRNP,
ITPR3, WTAP, RBMX2, CUEDC2, CEMIP, NR4A1, AK9, SULT1E1, POM121C, RANBP2, SYNE3, LPIN1, SMOX, GTPBP4, NUDT9, BCL2, ATP1B4, LMNB1, CDK4, SCAI, MATR3, APEH, AEN, CLCA2, PHF11,
TMEM201, RAP1GAP2, GUCY2F, MYO6, ITPRIP, RTEL1, RANGAP1, SMAD3, TMEM53, SUN5, RETSAT, MAD2L1BP, GAPDH, GUCY2D, NOS1AP, PTGS2, TMX4, PUM2, TXNL4A, MACO1, TMEM18, CEP128, ADRA1D, OSBPL3, ZBED1,
CLMN, MLX, ACKR2, SPATA46, DNAJB12, SLC30A1, ZNF224, EMD, SYNE1, SCRN1, MBD1, PAK6, CTDNEP1, HABP4, PLPP6, ADRA1B, DTX2, YEATS4, KPNA4, PLRG1, PAK1, TNRC18P2, DCTN5, XPO1, INSL6,
PSEN2, NUP155, DUX4L1
